GO term: ceramide 1-phosphate transport
Species: Danio rerio
Database: Gene Ontology annotations
Description: The directed movement of a ceramide 1-phosphate into, out of or within a cell, or between cells, by means of some agent such as a transporter or pore.
Identifier: GO:1902389
Parent terms: is a phospholipid transport; is a ceramide transport
Aspect: biological process
Evidence codes: IEA electronic annotation; ISS sequence or structural similarity

Genes annotated directly (1):
- cptp (ceramide-1-phosphate transfer protein): involved in, ISS

Genes annotated directly: involved in, IEA (5):
- gltpd2a (glycolipid transfer protein domain containing 2a)
- cert1a (ceramide transporter 1a)
- plekha8 (pleckstrin homology domain containing A8)
- gltpd2b (glycolipid transfer protein domain containing 2b)
- gltpa (glycolipid transfer protein a)
